# sphingolipid metabolic process

Organism: Candida tropicalis MYA-3404
Source: Gene Ontology annotations
Aspect: biological process
Evidence codes: IEA electronic annotation

The chemical reactions and pathways involving sphingolipids, any of a class of lipids containing the long-chain amine diol sphingosine or a closely related base (a sphingoid).

Genes annotated directly: acts upstream of or within, IEA (5):
CCC2 CTRG_03167 CTRG_03523 FTR1 SLD1

Further genes annotated to more specific terms (15):
- BMT5 (Bmt5p)
- BMT6 (Bmt6p)
- CTRG_00620 (ketoreductase)
- FEN1 (fatty acid elongase)
- FEN12 (fatty acid elongase)
- HSX11 (Hsx11p)
- IPT1 (inositolphosphotransferase)
- KSR1 (3-dehydrosphinganine reductase)
- LAC1 (Lac1p)
- LAG1 (sphingosine N-acyltransferase)
- MIT1 (mannosylinositol phosphorylceramide synthase catalytic subunit)
- MTS1 (Mts1p)
- RTA2 (phospholipid-translocating ATPase)
- SUR2 (sphingosine hydroxylase)
- YDC1 (alkaline dihydroceramidase)

Identifier: GO:0006665
Synonyms: sphingolipid metabolism
Parent terms: is a lipid metabolic process
Child terms with annotated genes: ceramide metabolic process (5); inositol phosphoceramide metabolic process (2); glycosphingolipid metabolic process (6); sphingolipid biosynthetic process (13); sphingoid metabolic process (1)
